# GO2001244 positive regulation of intrinsic apoptotic signaling pathway

Organism: Homo sapiens
Source: miEAA, miRWalk GO mature

microRNAs (82):
hsa-miR-186-5p hsa-miR-19a-3p hsa-miR-32-5p hsa-miR-16-5p hsa-miR-324-5p hsa-miR-221-3p hsa-miR-34c-5p hsa-miR-199a-5p hsa-miR-19b-3p hsa-miR-335-5p hsa-miR-222-3p hsa-miR-505-3p hsa-miR-25-3p hsa-miR-183-5p hsa-miR-125a-5p hsa-let-7f-2-3p hsa-miR-148b-3p hsa-let-7b-5p hsa-miR-214-3p hsa-miR-34a-5p hsa-miR-124-3p hsa-miR-150-5p hsa-miR-296-3p hsa-miR-98-5p hsa-miR-10b-5p
hsa-miR-483-3p hsa-miR-608 hsa-miR-34b-5p hsa-miR-200c-3p hsa-miR-615-3p hsa-miR-425-5p hsa-miR-125b-5p hsa-miR-30d-5p hsa-miR-18a-3p hsa-miR-375-3p hsa-miR-605-5p hsa-miR-346 hsa-miR-1226-3p hsa-miR-612 hsa-miR-30a-5p hsa-miR-494-3p hsa-miR-296-5p hsa-miR-877-5p hsa-miR-103a-3p hsa-miR-877-3p hsa-miR-132-3p hsa-miR-26b-5p hsa-miR-744-5p hsa-miR-423-5p hsa-miR-24-3p
hsa-let-7a-5p hsa-miR-29a-3p hsa-miR-30c-2-3p hsa-miR-23b-3p hsa-miR-122-5p hsa-miR-380-5p hsa-miR-29b-3p hsa-miR-7-5p hsa-miR-195-5p hsa-miR-331-3p hsa-miR-196b-5p hsa-miR-15a-5p hsa-miR-454-3p hsa-miR-1180-3p hsa-miR-22-5p hsa-miR-504-5p hsa-miR-485-5p hsa-miR-1-3p hsa-miR-1285-3p hsa-miR-424-5p hsa-miR-365a-3p hsa-miR-342-5p hsa-miR-17-5p hsa-miR-193b-3p hsa-miR-505-5p
hsa-miR-27a-3p hsa-miR-18a-5p hsa-miR-324-3p hsa-miR-340-5p hsa-miR-181a-5p hsa-miR-20a-5p hsa-miR-484
